Organism: Homo sapiens
Source: Harmonizome dataset GAD Gene-Disease Associations
Association: gene-disease associations curated from genetic association studies
Measurement: genetic association by data aggregation from genome-wide association and other genetic association studies

Genes (20):
- AGT (angiotensinogen)
- CYP3A5 (cytochrome P450 family 3 subfamily A member 5)
- AGTR2 (angiotensin II receptor type 2)
- ABCB1 (ATP binding cassette subfamily B member 1)
- IFNG (interferon gamma)
- SERPINE1 (serpin family E member 1)
- ACE (angiotensin I converting enzyme)
- IL2 (interleukin 2)
- TNF (tumor necrosis factor)
- TGFB1 (transforming growth factor beta 1)
- CCL5 (C-C motif chemokine ligand 5)
- AGTR1 (angiotensin II receptor type 1)
- IL10 (interleukin 10)
- IL6 (interleukin 6)
- HLA-G (major histocompatibility complex, class I, G)
- NOS3 (nitric oxide synthase 3)
- TLR4 (toll like receptor 4)
- IL4R (interleukin 4 receptor)
- LTA (lymphotoxin alpha)
- CCL2 (C-C motif chemokine ligand 2)

Gene list: kidney transplant
